# retinitis pigmentosa 37

Organism: Homo sapiens
Source: Rat Genome Database disease ontology annotations
Evidence codes: EXP inferred from experiment; IAGP association of genotype and phenotype

A retinitis pigmentosa that has material basis in mutation in the NR2E3 gene on chromosome 15q23.

Genes annotated directly (1):
- NR2E3 (nuclear receptor subfamily 2 group E member 3): EXP from CTD; IAGP from ClinVar; IAGP from OMIM; 7 more

Identifier: DOID:0110399
Synonyms: RP37
Parent terms: is a autosomal dominant disease; is a autosomal recessive disease; is a retinitis pigmentosa
